# PDGFRB (platelet derived growth factor receptor beta)

Organism: Homo sapiens
Source: KEA3, prePPI library
Content: binding partners predicted by PrePPI

Interacting proteins (847):
MAP4K2, ACVR1, PRKAA1, PTPN1, MAP3K3, COL12A1, MAPK14, FYN, TRIM21, MAP2K7, DMPK, EGFL7, CCND2, IGF1, MMP14, COL6A3, TRIP6, ETNK2, NTRK3, AGTR1, TBCK, EPHA8, EIF2AK4, CACNB2, CAMK1G,
COPA, CDC42BPG, MUC3A, C5AR1, NOTCH1, TNS2, ZBTB16, TTN, CAV3, BTK, NUAK1, FUT8, FGF10, CSNK1G2, COL6A1, CTSK, PKN2, MAP3K13, DGKZ, TLN1, TCAP, S100A9, TP53, PIK3CA, MYH11,
PGF, MINK1, LRRK1, ACVR1B, STK3, TNKS, CCL11, MAST4, SOCS5, TNFRSF14, SCRIB, MAP2K5, TRIO, CSNK2A1, VRK1, NOTCH3, THRA, EPHA1, CDH13, WWTR1, JAK3, AEBP1, PLXNA3, MAPK3, SPEG,
DDR1, CAMKK1, MAK, SMAD7, CAMK1, GAS1, AKT2, GIMAP5, PTPRM, MAP2K1, FGD6, HIPK4, RELN, MAST1, SEMA3C, PLK3, NEK5, RGS3, DYRK2, FER, RAI14, GRK3, CUBN, WDTC1, PRKAG2,
RXRA, BAG1, SH3KBP1, HFE, ATXN1, S1PR1, RPS6KC1, NHERF1, RPS6KB2, VAV1, MMP2, DAPK3, NEK11, ABL1, VEGFB, RSKR, CCNE1, TSSK6, SBK1, NTRK1, RIPK1, COPB1, SIX1, CSNK1A1, ERBB3,
CDH11, JAK2, GAB2, BRCA1, STAT1, CNMD, DCN, SRPX2, DOCK1, EDNRA, DCLK2, ULK1, KCNJ8, SMAD1, NEDD4, CAD, TNK1, MAP3K1, IRAK1, DAPK2, EPS8, POMK, AKTIP, ACVRL1, MYLK,
GSK3B, TXNIP, PLA2G1B, SMAD3, F7, IL6ST, TSSK4, ACTN4, PTPN6, RYK, RIPK3, PTPRO, SNX4, MUSK, EPHA3, PRKD2, LMNA, PTPN23, MAP3K6, NR2F2, GRB10, STK32B, GNB2, PLCG1, MAPK15,
KITLG, GATA2, LCP2, MPZL1, APP, RRAS, SIK2, CD8A, STRADA, CDK15, MYH9, ZEB1, INSR, HCK, AURKC, PRKAR2A, FGF7, GIPC1, SIPA1, PDGFRB, SMAD2, LAMA4, NTRK2, HHEX, STK24,
PRKACB, CHUK, SDCBP, PKDCC, CAMK2A, DCLK3, CAV1, DYRK1B, PRKCQ, IGFBP7, TNFRSF11B, RPS6KA3, LAMC1, MSN, CXCL3, GHR, OS9, CDK14, PIK3R3, PRKCE, ERRFI1, CAMK2B, BMPR1B, MAP3K21, RAF1,
IL1R1, ACVR1C, EGFR, PAK4, MAP3K2, RAPGEF3, CREB3L2, CDK10, PKN3, INPPL1, LTBP3, IL6, COL5A2, TRIB1, RAMP2, STRADB, CSK, NLK, BMPR1A, NF2, NISCH, BOC, NRG1, PTPN21, MARK4,
MYLK2, PTPN11, PIK3CB, FOXC2, TLR4, VEGFD, ERN2, STAT3, ROR2, NEK10, MAPKAPK5, ANKRD11, CCNB1, MBD3, PIK3R2, TESK1, SYNGAP1, HCLS1, MAP4K1, PRRX2, PDGFB, LIF, STAT5A, HOXA5, STK25,
EGFLAM, LRP1, STK17B, TGM2, TYK2, LMTK1, COL5A1, PRKCB, TRIM28, CDC42BPB, MERTK, CASP8, FMNL3, CSNK1G1, EIF2AK2, CD3E, DAXX, MAP3K8, FBN1, SNX2, PRKD1, LAMA2, AR, IGSF8, CCL7,
PPP1R12A, SPRY2, PTK7, RASA1, NPR2, TGFBR1, VTN, MFGE8, GNAI2, NPR1, BARD1, ITGA5, SLIT3, PTPN12, MAST2, AGER, MST1R, DOK1, PXK, PROX1, NOX4, HTRA1, PRKCH, MAP3K14, ROCK2,
MAST3, IRS2, COL1A1, LRP6, MYC, MAP3K10, CD6, OSR2, STKLD1, FLT4, PKD1, MAP4K5, PAK1, CX3CL1, RIPK2, PARD6B, EPHB2, CD7, HTR2A, TAGLN, YWHAB, ROR1, PXDN, GLI2, RAC2,
PLAT, PLK1, ERBIN, INVS, CD276, PSKH2, BCAR1, MAPKAPK2, MAPK1, CD80, PTPN4, MAPK12, KIT, MAPK6, HDAC7, CLK1, FOXC1, PTPRA, MARK2, BRSK2, VCAM1, IL20RB, RPGRIP1L, GLI3, NCK1,
PTPRJ, PDCD1LG2, BLK, TPST1, HIF1A, GNAT1, PYGO1, CAMKK2, SPP1, VEGFA, STK40, FGR, PLEKHA1, DLG4, PTP4A1, SHC3, FOXK1, CDK5, GRB7, SRMS, EPHA10, DAPK1, CDK1, PDCD6IP, MOS,
MXRA8, ADIPOQ, NID1, APBA1, PIK3R1, UNC5C, ILK, BMX, IRS1, MYBPC3, ADAMTS1, AAK1, KALRN, DLL4, ITGB1, MAP3K7, TNIK, LEF1, CDKL5, TEC, MYLK3, PRKCG, PHKG2, MCC, SOCS2,
MATK, MPP1, PECAM1, CIDEA, NOTCH4, PRKAR2B, IRX1, PTPRG, EZR, ARID5B, NUAK2, CSNK1E, ITGA4, HSP90AB1, MTOR, PRKACG, LYST, GNB1, EPHB1, MAPK8, PTK6, SOCS3, GNAS, SIK3, SGK1,
PDLIM2, JAG1, PRKAR1A, PRRX1, EIF2AK3, PTPRR, CIT, CXCL12, PDGFD, HIPK1, GUCY2D, NEK2, KRTAP4-12, TNFRSF1A, NCK2, BCL2, PTPRK, RPS6KA4, AKT3, ERBB4, EP300, PF4, ATP6V0C, IBTK, PDPK1,
SLIT2, IGFBP5, DCLK1, PLK4, APC, ULK3, CD81, ESR1, LHX1, SHC1, CD44, IL16, FN1, SRC, APBA2, DYRK4, BMP1, MAP4K3, PTPRS, SERPINF1, HIPK2, CCNG1, EPHA7, CILK1, DVL2,
CNKSR3, RELA, DVL1, FKBP4, CCL19, CCND1, PIK3C2B, STAP1, CLK3, NEK3, PKD2, CDK11A, LAMB1, CCL22, SPRY1, PTK2B, COLEC12, CLK4, SGPL1, LTK, RPS6KB1, CAMK2G, ROBO4, PSMD4, SH2B3,
BUB1B, RBP4, KDM6B, DOCK2, IGF1R, TNC, PRKG1, CDKL1, MYO1E, CCNA2, CDK20, DYRK1A, GREM1, HIPK3, PRKCD, SYNPO2, STK36, GRB2, THY1, FKBP1A, EPHA4, MEOX2, P4HA2, SPARC, PLK2,
CSRNP1, STXBP4, SHROOM3, EPHA2, LATS2, PTPN2, EPHB3, OBSL1, MAPK8IP3, GRK4, APBA3, FGFR4, SH2B2, CDK13, SVIL, PRKAR1B, STK11, FRK, EPHA5, PPP1R12B, MAP3K19, FGFR3, TRAF2, IRAK2, SOCS7,
SFN, SIK1, VEGFC, CCL5, AXL, KDR, SNX1, ACVR2B, MAP3K9, PPP2R1A, STK35, TBX5, EPHB6, PSKH1, PAK2, CD74, TNS1, MEF2A, EPAS1, MAP3K11, PRKG2, STK31, CMTM3, STK32C, WHRN,
IL1B, LMTK3, FRS2, TNKS2, SNTA1, ARRB2, PILRB, IGFBP4, DAB2, TEP1, STK38, PAK3, CHEK1, SHC2, RHOA, NFKB1, PRKAA2, PEAK1, CDK4, MOK, HMGB1, AKT1, CRK, ABI2, VRK2,
IRF8, NPTN, CDKN2B, EIF2AK1, ARAF, ERBB2, GRB14, BMP4, PTPN14, TIE1, CSF1, PTPRU, PIM1, CDK12, CX3CR1, PRKD3, FGFR2, TJP1, ADRB2, SHH, OSTF1, NRP1, NEK6, RPS6KA2, PRAG1,
JAK1, TIPARP, ALK, CCND3, PTK2, ZFAND5, SNCA, OSR1, GRK1, ZZEF1, DVL3, PDAP1, FLNA, PDLIM7, PDGFC, LRRK2, ABI3, FGF9, TP63, STK38L, PHKG1, PRKDC, DIPK2B, ACTN1, ULK2,
ANAPC4, TSHZ3, CD2AP, PRKCI, CAMK2D, HSP90AA1, PTPRC, ARNT, CD4, CXCL10, GNA12, CBLB, FLT1, IGSF10, ERN1, BCLAF1, BBS1, MAP3K20, CDK11B, STAT5B, F2R, TPM1, GNAL, HDAC4, MARK1,
TSSK3, KAZALD1, COL1A2, KSR1, PODN, STK4, TEK, TGFB3, LCK, JUN, RET, DLC1, PDGFRA, CSF1R, LMTK2, PTPRF, ROCK1, MYO3A, MAP3K12, MAPK7, PDLIM4, TRIB2, ITGA11, TRIB3, TSSK1B,
TNK2, CCNA1, BMPR2, CLIP3, CDK2, ROS1, RBPMS, CDK9, CALR, SOCS1, PINK1, GNA13, ABL2, LAPTM4B, YES1, NF1, MAP4K4, FES, CCL2, CARTPT, NHERF2, CDK6, GRK6, DOCK5, GSK3A,
PTPN22, ITGA1, VAV3, UHMK1, ITGA8, MAP3K4, IRAK3, TAOK1, STX3, PTPRE, F3, LATS1, DDR2, NCOR2, TAOK2, ETV6, VAV2, TGFB1, CRKL, PLD2, SCYL3, SQSTM1, ENG, SFRP2, MAPK8IP1,
FGF18, PRKACA, GRK5, OTOR, MKNK1, TNS3, SH2B1, PRDX2, LYN, FGFR1, KLHL12, CAMKV, MET, NIBAN1, COL3A1, YWHAG, GAB1, CBL, GRK2, BICC1, FLT3, PTEN, ATM, PARP1, BGN,
SYK, VCL, SERPINE1, MAP3K5, DYRK3, PKN1, INPP5D, NRK, GRK7, PPP2CA, TNNI3, CDC42BPA, IHH, ROBO1, HOXC8, TAOK3, PTPRB, INSRR, ITGB3, PLAUR, SLA, YWHAE, GNA11, ABI1, NEXN,
LIMK1, COL18A1, DAG1, TRAF6, ESPN, ACVR2A, PDGFA, BMP6, ITK, TGFBR2, EPHB4, HSPA5, ZAP70, CTNNB1, RTN4, PRKCA, CSNK1D, PTPN3, TTK, ITGB2, NFKBIA, PRKCZ
